Organism: Homo sapiens
Source: Enrichr library Elsevier Pathway Collection
Set type: genes taking part in a curated pathway
Resource: http://www.transgene.ru/disease-pathways/

Genes (20):
- ADRA1B (adrenoceptor alpha 1B)
- AGRP (agouti related neuropeptide)
- CREB1 (cAMP responsive element binding protein 1)
- DIO2 (iodothyronine deiodinase 2)
- JAK1 (Janus kinase 1)
- JAK2 (Janus kinase 2)
- LEP (leptin)
- LEPR (leptin receptor)
- MC4R (melanocortin 4 receptor)
- NPY (neuropeptide Y)
- NPY5R (neuropeptide Y receptor Y5)
- PCSK1 (proprotein convertase subtilisin/kexin type 1)
- PCSK2 (proprotein convertase subtilisin/kexin type 2)
- POMC (proopiomelanocortin)
- SLC16A2 (solute carrier family 16 member 2)
- SP1 (Sp1 transcription factor)
- STAT3 (signal transducer and activator of transcription 3)
- THRB (thyroid hormone receptor beta)
- TRH (thyrotropin releasing hormone)
- TRHDE (thyrotropin releasing hormone degrading enzyme)

Gene list: Thyrotropin Releasing Hormone (TRH) Hypothalamic Release in non-Autoimmune Hypothyroidism
